Organism: Macaca mulatta
Source: Gene Ontology annotations
Aspect: biological process
Evidence codes: IBA biological aspect of ancestor; IEA electronic annotation

Genes annotated directly (3):
- WASF1 (WASP family member 1): involved in, IBA; IEA
- WASF2 (WASP family member 2): involved in, IBA
- WASF3 (WASP family member 3): involved in, IBA

Genes annotated directly: involved in, IEA (4):
- BRK1 (BRICK1 subunit of SCAR/WAVE actin nucleating complex)
- NCKAP1 (NCK associated protein 1)
- FCHSD2 (FCH and double SH3 domains 2)
- CYFIP1 (cytoplasmic FMR1 interacting protein 1)

GO term: positive regulation of Arp2/3 complex-mediated actin nucleation
Any process that activates or increases the frequency, rate or extent of Arp2/3 complex-mediated actin nucleation.
Identifier: GO:2000601
Synonyms: positive regulation of actin filament branch nucleation; positive regulation of branched actin filament nucleation
Parent terms: is a regulation of Arp2/3 complex-mediated actin nucleation; is a positive regulation of actin nucleation
Regulates: positively regulates Arp2/3 complex-mediated actin nucleation
